# RNA decapping

Organism: Rattus norvegicus
Source: Gene Ontology annotations
Aspect: biological process
Evidence codes: IEA electronic annotation; ISO sequence orthology; ISS sequence or structural similarity

Cleavage of the 5'-cap of an RNA.

Genes annotated directly (2):
- Nudt17 (nudix hydrolase 17): involved in, IEA; ISO
- Nudt3 (nudix hydrolase 3): involved in, ISS; IEA; ISO

Further genes annotated to more specific terms (14):
Dcp1b Nudt12 Edc3 Dxo Noct Dcps Dcp1a Edc4 Pan3 Cnot7 Patl2 Dcp2 Patl1 Nudt16

Identifier: GO:0110154
Parent terms: is a RNA metabolic process
Child terms with annotated genes: NAD-cap decapping (3); mRNA methylguanosine-cap decapping (12)
